Organism: Homo sapiens
Source: EHMN, ConsensusPathDB

Genes (33):
- ABCC4 (ATP binding cassette subfamily C member 4 (PEL blood group))
- ALOX12 (arachidonate 12-lipoxygenase, 12S type)
- ALOX15 (arachidonate 15-lipoxygenase)
- ARCN1 (archain 1 coat protein complex I subunit delta)
- CBR1 (carbonyl reductase 1)
- CBR3 (carbonyl reductase 3)
- COPA (coat protein complex I subunit alpha)
- COPB1 (coat protein complex I subunit beta 1)
- COPB2 (coat protein complex I subunit beta 2)
- COPE (coat protein complex I subunit epsilon)
- COPG1 (coat protein complex I subunit gamma 1)
- COPG2 (coat protein complex I subunit gamma 2)
- DHRS4 (dehydrogenase/reductase 4)
- GSTK1 (glutathione S-transferase kappa 1)
- GSTZ1 (glutathione S-transferase zeta 1)
- HPGD (15-hydroxyprostaglandin dehydrogenase)
- MGST1 (microsomal glutathione S-transferase 1)
- MGST2 (microsomal glutathione S-transferase 2)
- MGST3 (microsomal glutathione S-transferase 3)
- PLPP1 (phospholipid phosphatase 1)
- PLPP3 (phospholipid phosphatase 3)
- PTGDS (prostaglandin D2 synthase)
- PTGES2 (prostaglandin E synthase 2)
- PTGIS (prostaglandin I2 synthase)
- PTGS1 (prostaglandin-endoperoxide synthase 1)
- PTGS2 (prostaglandin-endoperoxide synthase 2)
- SETD4 (SET domain containing 4)
- SLC22A1 (solute carrier family 22 member 1)
- SLC22A2 (solute carrier family 22 member 2)
- SLCO1A2 (solute carrier organic anion transporter family member 1A2)
- SLCO2A1 (solute carrier organic anion transporter family member 2A1)
- SLCO3A1 (solute carrier organic anion transporter family member 3A1)
- SLCO4A1 (solute carrier organic anion transporter family member 4A1)

Pathway: Prostaglandin formation from arachidonate
